Organism: Homo sapiens
Source: miEAA, NPInter precursor

microRNAs (2):
hsa-mir-122, hsa-mir-206

microRNA set: ELMO1
